Vaccinia virus Ankara NTP-dependent RNA helicase, NPH-II
Homo sapiens, Enrichr library Virus-Host PPI P-HIPSTer 2020

Set type: human proteins that interact, or are predicted to interact, with a virus or viral protein
Resource: http://phipster.org/

Genes (90):
DHX9, DDX6, DDX1, CHD6, DDX52, PABPC1, YWHAG, DDX28, DDX25, DDX50, DDX20, SIRT1, UBC, ELAVL1, RAD23B, DDX53, PKM, YWHAE, HNRNPR, EZR, CHD5, DDX4, BRCA1, TDRD9, DDX56,
MAGOH, ATM, TK1, ESR1, STAT1, UBD, DDX5, GRB2, HDAC1, EIF4A1, DDX55, DDX3X, DDX27, YWHAZ, DDX47, HSPA8, DDX23, ARRB2, DDX42, EIF4G3, APP, SRC, DDX3Y, DDX24, CHD3,
DDX17, ERCC6, DDX54, BTAF1, DDX41, DHX30, DDX59, VCP, TDRD12, EIF4A2, TERF1, DDX10, DDX39A, STAT3, NUP214, DDX39B, DDX46, PDCD4, DHX58, HLTF, CDK2, DDX18, DDX21, CTNNB1, SMARCA5,
SFN, YTHDC2, TERF2, YWHAH, EGFR, EIF4A3, CSNK2A1, YWHAQ, RECQL4, DDX49, YWHAB, HFM1, SMARCA4, DDX43, DHX40
